Organism: Homo sapiens
Source: Enrichr library CellMarker 2024
Set type: marker genes of a cell type
Resource: http://bio-bigdata.hrbmu.edu.cn/CellMarker/

Genes (26):
FABP3, CORIN, GJA1, MEF2C, LRG1, TNNT2, NKX2-5, TBX5, SIRPA, NPPA, HCN4, MBD1, MB, TNNI3, TTN, GATA4, MYBPC3, MYH7, MYH11, MYL2, GJA5, KCNJ2, GJA4, POPDC2, MYH6,
GATA6

Gene set: Cardiomyocyte Heart Human
